TG(20:1(11Z)/20:4(5Z,8Z,11Z,14Z)/22:1(13Z))
Homo sapiens, Harmonizome dataset HMDB Metabolites of Enzymes

Link: http://www.hmdb.ca/metabolites/HMDB50663
Set type: metabolite
Association: protein-metabolite associations by manual literature curation
Measurement: association by literature curation

Genes (34):
APOA1, APOA4, APOA5, APOB, APOC3, APOE, CD36, CEL, CES1, CETP, CPT1A, CPT1B, CPT2, DGAT1, DGAT2, LIPA, LIPC, LIPE, LIPF, LIPG, LPL, MGLL, MOGAT1, MOGAT2, MOGAT3,
MTTP, P4HB, PLB1, PNLIP, PNLIPRP1, PNLIPRP2, PNPLA3, PNPLA4, SLC27A1
